Organism: Homo sapiens
Source: miEAA, GO Annotations indirect mature

microRNAs (325):
hsa-let-7a-5p, hsa-let-7b-5p, hsa-miR-1-3p, hsa-miR-101-3p, hsa-miR-105-5p, hsa-miR-106a-5p, hsa-miR-106b-5p, hsa-miR-10a-5p, hsa-miR-10b-5p, hsa-miR-1207-5p, hsa-miR-122-5p, hsa-miR-1227-3p, hsa-miR-1228-3p, hsa-miR-1229-5p, hsa-miR-1233-5p, hsa-miR-1245b-3p, hsa-miR-1257, hsa-miR-125a-5p, hsa-miR-125b-2-3p, hsa-miR-125b-5p, hsa-miR-1266-5p, hsa-miR-1272, hsa-miR-1273h-5p, hsa-miR-128-3p, hsa-miR-1293,
hsa-miR-1305, hsa-miR-140-5p, hsa-miR-142-3p, hsa-miR-143-3p, hsa-miR-144-3p, hsa-miR-148a-3p, hsa-miR-148b-3p, hsa-miR-148b-5p, hsa-miR-150-5p, hsa-miR-155-5p, hsa-miR-15b-5p, hsa-miR-16-1-3p, hsa-miR-17-5p, hsa-miR-181a-5p, hsa-miR-181b-5p, hsa-miR-1827, hsa-miR-186-3p, hsa-miR-187-5p, hsa-miR-18a-3p, hsa-miR-191-5p, hsa-miR-1910-3p, hsa-miR-1914-3p, hsa-miR-192-5p, hsa-miR-193b-3p, hsa-miR-194-3p,
hsa-miR-195-5p, hsa-miR-197-3p, hsa-miR-197-5p, hsa-miR-19a-3p, hsa-miR-19b-3p, hsa-miR-200b-3p, hsa-miR-200c-3p, hsa-miR-203b-5p, hsa-miR-2053, hsa-miR-208a-3p, hsa-miR-208b-3p, hsa-miR-20a-5p, hsa-miR-20b-3p, hsa-miR-20b-5p, hsa-miR-210-3p, hsa-miR-212-5p, hsa-miR-214-3p, hsa-miR-215-5p, hsa-miR-221-3p, hsa-miR-221-5p, hsa-miR-222-3p, hsa-miR-24-3p, hsa-miR-2467-3p, hsa-miR-25-3p, hsa-miR-26b-5p,
hsa-miR-298, hsa-miR-301a-3p, hsa-miR-301b-3p, hsa-miR-30a-3p, hsa-miR-30a-5p, hsa-miR-30b-3p, hsa-miR-30c-1-3p, hsa-miR-30c-2-3p, hsa-miR-30d-3p, hsa-miR-30e-3p, hsa-miR-3120-3p, hsa-miR-3120-5p, hsa-miR-3122, hsa-miR-3130-3p, hsa-miR-3132, hsa-miR-3144-5p, hsa-miR-3145-5p, hsa-miR-3150b-3p, hsa-miR-3160-3p, hsa-miR-3161, hsa-miR-3184-5p, hsa-miR-3191-3p, hsa-miR-3192-3p, hsa-miR-3194-3p, hsa-miR-32-5p,
hsa-miR-326, hsa-miR-328-3p, hsa-miR-330-5p, hsa-miR-331-3p, hsa-miR-335-3p, hsa-miR-335-5p, hsa-miR-338-3p, hsa-miR-339-5p, hsa-miR-340-5p, hsa-miR-342-3p, hsa-miR-34a-5p, hsa-miR-3606-5p, hsa-miR-3609, hsa-miR-361-3p, hsa-miR-3612, hsa-miR-3617-5p, hsa-miR-362-3p, hsa-miR-3622a-3p, hsa-miR-3622b-3p, hsa-miR-363-3p, hsa-miR-363-5p, hsa-miR-365a-3p, hsa-miR-3664-3p, hsa-miR-3664-5p, hsa-miR-367-3p,
hsa-miR-3679-3p, hsa-miR-3688-5p, hsa-miR-3689a-3p, hsa-miR-3689b-3p, hsa-miR-3689c, hsa-miR-3689d, hsa-miR-374c-5p, hsa-miR-375-3p, hsa-miR-377-5p, hsa-miR-378j, hsa-miR-3907, hsa-miR-3913-5p, hsa-miR-3940-5p, hsa-miR-3942-3p, hsa-miR-3973, hsa-miR-412-3p, hsa-miR-423-3p, hsa-miR-423-5p, hsa-miR-4252, hsa-miR-4257, hsa-miR-4275, hsa-miR-4284, hsa-miR-429, hsa-miR-4300, hsa-miR-4308,
hsa-miR-4310, hsa-miR-4325, hsa-miR-4424, hsa-miR-4425, hsa-miR-4433a-3p, hsa-miR-4450, hsa-miR-4460, hsa-miR-4481, hsa-miR-4483, hsa-miR-4487, hsa-miR-4497, hsa-miR-4502, hsa-miR-4506, hsa-miR-4507, hsa-miR-450a-1-3p, hsa-miR-4517, hsa-miR-4518, hsa-miR-4522, hsa-miR-4524a-3p, hsa-miR-4524b-3p, hsa-miR-455-3p, hsa-miR-4635, hsa-miR-4651, hsa-miR-4652-5p, hsa-miR-4653-3p,
hsa-miR-4667-5p, hsa-miR-4680-5p, hsa-miR-4695-5p, hsa-miR-4698, hsa-miR-4700-5p, hsa-miR-4708-5p, hsa-miR-4710, hsa-miR-4720-3p, hsa-miR-4745-5p, hsa-miR-4760-3p, hsa-miR-4762-3p, hsa-miR-4763-3p, hsa-miR-4770, hsa-miR-4775, hsa-miR-4784, hsa-miR-4790-3p, hsa-miR-4796-3p, hsa-miR-4804-3p, hsa-miR-488-3p, hsa-miR-494-3p, hsa-miR-499a-5p, hsa-miR-5003-3p, hsa-miR-504-5p, hsa-miR-5194, hsa-miR-519d-3p,
hsa-miR-526b-3p, hsa-miR-545-5p, hsa-miR-548a-5p, hsa-miR-548ab, hsa-miR-548ad-5p, hsa-miR-548ae-5p, hsa-miR-548ah-5p, hsa-miR-548ak, hsa-miR-548am-5p, hsa-miR-548ap-5p, hsa-miR-548aq-5p, hsa-miR-548ar-5p, hsa-miR-548as-5p, hsa-miR-548au-5p, hsa-miR-548ay-5p, hsa-miR-548b-5p, hsa-miR-548bb-5p, hsa-miR-548c-5p, hsa-miR-548d-5p, hsa-miR-548h-5p, hsa-miR-548i, hsa-miR-548j-5p, hsa-miR-548o-5p, hsa-miR-548v, hsa-miR-548w,
hsa-miR-548y, hsa-miR-552-5p, hsa-miR-558, hsa-miR-5583-3p, hsa-miR-5587-5p, hsa-miR-5589-5p, hsa-miR-559, hsa-miR-5591-5p, hsa-miR-569, hsa-miR-5691, hsa-miR-5692a, hsa-miR-570-3p, hsa-miR-580-5p, hsa-miR-583, hsa-miR-590-3p, hsa-miR-599, hsa-miR-6073, hsa-miR-608, hsa-miR-6086, hsa-miR-6088, hsa-miR-6090, hsa-miR-6134, hsa-miR-615-3p, hsa-miR-637, hsa-miR-641,
hsa-miR-6499-3p, hsa-miR-650, hsa-miR-6508-5p, hsa-miR-6510-3p, hsa-miR-6511a-5p, hsa-miR-6513-5p, hsa-miR-6516-5p, hsa-miR-652-3p, hsa-miR-655-3p, hsa-miR-665, hsa-miR-6718-5p, hsa-miR-6726-5p, hsa-miR-6731-5p, hsa-miR-6732-5p, hsa-miR-6734-5p, hsa-miR-6738-5p, hsa-miR-6745, hsa-miR-6748-5p, hsa-miR-6752-5p, hsa-miR-6754-3p, hsa-miR-6756-5p, hsa-miR-6757-3p, hsa-miR-6765-3p, hsa-miR-6766-5p, hsa-miR-6769a-5p,
hsa-miR-6769b-5p, hsa-miR-6778-5p, hsa-miR-6779-5p, hsa-miR-6780a-5p, hsa-miR-6787-3p, hsa-miR-6788-5p, hsa-miR-6789-3p, hsa-miR-6792-5p, hsa-miR-6805-3p, hsa-miR-6807-5p, hsa-miR-6810-5p, hsa-miR-6827-5p, hsa-miR-6839-5p, hsa-miR-6840-3p, hsa-miR-6842-5p, hsa-miR-6847-5p, hsa-miR-6851-5p, hsa-miR-6874-3p, hsa-miR-6878-5p, hsa-miR-6880-5p, hsa-miR-6888-3p, hsa-miR-6889-3p, hsa-miR-7-5p, hsa-miR-708-3p, hsa-miR-7110-5p,
hsa-miR-7155-5p, hsa-miR-7157-5p, hsa-miR-766-3p, hsa-miR-7703, hsa-miR-7847-3p, hsa-miR-7848-3p, hsa-miR-7853-5p, hsa-miR-8057, hsa-miR-8063, hsa-miR-8064, hsa-miR-8065, hsa-miR-8067, hsa-miR-8073, hsa-miR-8085, hsa-miR-8089, hsa-miR-887-5p, hsa-miR-9-5p, hsa-miR-920, hsa-miR-92a-1-5p, hsa-miR-92a-2-5p, hsa-miR-92a-3p, hsa-miR-92b-3p, hsa-miR-92b-5p, hsa-miR-93-5p, hsa-miR-95-3p

microRNA set: positive regulation of IRE1-mediated unfolded protein response (GO:1903896)
